GO Molecular Function Annotations 2015
Organism: Homo sapiens
Source: Harmonizome

## rna-directed rna polymerase activity
Catalysis of the reaction: nucleoside triphosphate + RNA(n) = diphosphate + RNA(n+1); uses an RNA template. (Gene Ontology, GO_0003968)
Genes: POLR2A, TERT

## insulin-like growth factor-activated receptor activity
Combining with insulin-like growth factor and transmitting the signal across the plasma membrane to initiate a change in cell activity. (Gene Ontology, GO_0005010)
Genes: CRIM1, IGF1R, IGF2R

## nerve growth factor receptor activity
Combining with nerve growth factor (NGF), to prevent apoptosis in neurons and promote nerve growth, or to initiate a change in cell activity. (Gene Ontology, GO_0010465)
Genes: NTRK1, SORT1

## dinitrosyl-iron complex binding
Interacting selectively and non-covalently with a dinitrosyl-iron complex. Nitric oxide (NO) is stored as dinitrosyl-iron complexes, which form spontaneously from Glutathione (GSH), S-nitrosoglutathione, and trace amounts of ferrous ions, or by reaction of iron-sulfur centers with NO. (Gene Ontology, GO_0035731)
Genes: GSTP1

## leukemia inhibitory factor receptor activity
Combining with leukemia inhibitory factor (LIF) and transmitting the signal from one side of the membrane to the other to initiate a change in cell activity. (Gene Ontology, GO_0004923)
Genes: IL6ST, LIFR

## brain-derived neurotrophic factor-activated receptor activity
Combining with a brain-derived neurotrophic factor and transmitting the signal across the plasma membrane to initiate a change in cell activity. (Gene Ontology, GO_0060175)
Genes: NTRK2

## acireductone dioxygenase [iron(ii)-requiring] activity
Catalysis of the reaction: 1,2-dihydroxy-5-(methylthio)pent-1-en-3-one + O(2) = 4-methylthio-2-oxobutanoate + formate + H(+). (Gene Ontology, GO_0010309)
Genes: ADI1

## peptide-o-fucosyltransferase activity
Catalysis of the transfer of an alpha-L-fucosyl residue from GDP- beta-L-fucose to the serine hydroxy group of a protein acceptor. (Gene Ontology, GO_0046922)
Genes: POFUT1, POFUT2

## ciliary neurotrophic factor receptor activity
Combining with ciliary neurotrophic factor (CNTF) and transmitting the signal from one side of the membrane to the other to initiate a change in cell activity. (Gene Ontology, GO_0004897)
Genes: CNTFR, IL6R, IL6ST, LIFR

## platelet activating factor receptor activity
Combining with platelet activating factor to initiate a change in cell activity. (Gene Ontology, GO_0004992)
Genes: PDGFRB, PDGFRL, PTAFR

## rna polymerase i regulatory region dna binding
Interacting selectively and non-covalently with a DNA region that controls the transcription of a region of DNA by RNA polymerase I. Binding may occur as a sequence specific interaction or as an interaction observed only once a factor has been recruited to the DNA by other factors. (Gene Ontology, GO_0001013)
Genes: TAF1B

## tumor necrosis factor binding
Interacting selectively and non-covalently with tumor necrosis factor, a proinflammatory cytokine produced by monocytes and macrophages. (Gene Ontology, GO_0043120)
Genes: A2M, TNFRSF1A

## n-formyl peptide receptor activity
Combining with an N-formyl peptide to initiate a change in cell activity. (Gene Ontology, GO_0004982)
Genes: FPR1, FPR2, FPR3

## glutaminyl-peptide cyclotransferase activity
Catalysis of the reaction: L-glutaminyl-peptide = 5-oxoprolyl-peptide + NH3. (Gene Ontology, GO_0016603)
Genes: QPCT, QPCTL

## platelet-derived growth factor alpha-receptor activity
Combining with platelet-derived growth factor isoform PDGF-AA, PDGF-BB or PDGF-AB to initiate a change in cell activity. (Gene Ontology, GO_0005018)
Genes: PDGFRA

## steroid receptor rna activator rna binding
Interacting selectively and non-covalently with the steroid receptor RNA activator RNA (SRA). SRA enhances steroid hormone receptor transcriptional activity as an RNA transcript by an indirect mechanism that does not involve SRA-steroid receptor binding. (Gene Ontology, GO_0002153)
Genes: THRA

## rna polymerase i transcription factor binding transcription factor activity
Interacting selectively and non-covalently with an RNA polymerase I transcription factor, which may be a single protein or a complex, in order to modulate transcription. A protein binding transcription factor may or may not also interact with the template nucleic acid (either DNA or RNA) as well. (Gene Ontology, GO_0001082)
Genes: TAF1B

## selenocysteine insertion sequence binding
Interacting selectively and non-covalently with the selenocysteine insertion sequence (SECIS), a regulatory sequence within mRNA which directs incorporation of a selenocysteine at a stop codon (UGA) during translation. (Gene Ontology, GO_0035368)
Genes: EEFSEC, SECISBP2

## type 2 fibroblast growth factor receptor binding
Interacting selectively and non-covalently with the type 2 fibroblast growth factor receptor (FGFR2). (Gene Ontology, GO_0005111)
Genes: FGF10, FGF17, FGF18

## hepatocyte growth factor receptor binding
Interacting selectively and non-covalently with the hepatocyte growth factor receptor. (Gene Ontology, GO_0005171)
Genes: ESM1, GLMN

## vascular endothelial growth factor receptor 1 binding
Interacting selectively and non-covalently with vascular endothelial growth factor receptor 1. (Gene Ontology, GO_0043183)
Genes: VEGFA

## chromatin insulator sequence binding
Interacting selectively and non-covalently and stoichiometrically with a chromatin insulator sequence, a DNA sequence that prevents enhancer-mediated activation or repression of transcription. (Gene Ontology, GO_0043035)
Genes: CTCF

## rna polymerase ii transcription factor recruiting transcription factor activity
The function of binding to an RNA polymerase II (RNAP II) transcription factor and recruiting it to the transcription machinery complex in order to modulate transcription by RNAP II. (Gene Ontology, GO_0001135)
Genes: LIF

## receptor signaling protein tyrosine phosphatase activity
Conveys a signal from an upstream receptor or intracellular signal transducer by catalysis of the reaction: protein tyrosine phosphate + H2O = protein tyrosine + phosphate. (Gene Ontology, GO_0004728)
Genes: MAP2K1

## single-stranded dna-dependent atp-dependent dna helicase activity
Catalysis of the reaction: ATP + H2O = ADP + phosphate, in the presence of single-stranded DNA; drives the unwinding of a DNA helix. (Gene Ontology, GO_0017116)
Genes: HELB, PIF1

## rna polymerase iii type 1 promoter dna binding
Interacting selectively and non-covalently with a region of DNA that is a part of a type 1 promoter that controls transcription by RNA polymerase III. Type 1 promoters are found in 5S rRNA genes, downstream of the transcription start site within the sequence of the mature RNA, and require TFIIIA for recognition. (Gene Ontology, GO_0001030)
Genes: MAF1, MTOR, RPTOR

## rna polymerase i transcription factor recruiting transcription factor activity
The function of binding to an RNA polymerase I (RNAP I) transcription factor and recruiting it to the transcription machinery complex in order to modulate transcription by RNAP I. (Gene Ontology, GO_0001186)
Genes: TAF1B

## rna-directed dna polymerase activity
Catalysis of the reaction: deoxynucleoside triphosphate + DNA(n) = diphosphate + DNA(n+1). Catalyzes RNA-template-directed extension of the 3'- end of a DNA strand by one deoxynucleotide at a time. (Gene Ontology, GO_0003964)
Genes: DKC1, PTGES3, TEP1, TERT

## rna polymerase iii core binding
Interacting selectively and non-covalently with RNA polymerase III core enzyme, a multisubunit eukaryotic nuclear RNA polymerase typically composed of seventeen subunits. (Gene Ontology, GO_0000994)
Genes: MAF1

## transcription termination site dna binding
Interacting selectively and non-covalently with a region of DNA that promotes termination by RNA polymerase. The transcribed region might be described as a gene, cistron, or operon. (Gene Ontology, GO_0001160)
Genes: SETX, XRN2

